hypertrophic cardiomyopathy 18
Homo sapiens, GenCC gene-disease validity submissions

Identifier: MONDO:0013475

Genes (1):
- PLN (phospholamban): limited (autosomal dominant, Ambry Genetics); strong (autosomal dominant, Labcorp Genetics (formerly Invitae)) PMID:12639993 PMID:17655857
